Organism: Canis lupus familiaris
Source: Gene Ontology annotations
Aspect: biological process
Evidence codes: IEA electronic annotation; ISS sequence or structural similarity

Genes annotated directly (1):
- RHBDF2 (rhomboid 5 homolog 2): involved in, IEA; ISS

Genes annotated directly: involved in, IEA (11):
- DPH3 (diphthamide biosynthesis 3)
- DRD3 (dopamine receptor D3)
- DRD2 (dopamine receptor D2)
- APOE (apolipoprotein E)
- INS (insulin)
- RSAD2 (radical S-adenosyl methionine domain containing 2)
- ERP29 (endoplasmic reticulum protein 29)
- ADTRP (androgen dependent TFPI regulating protein)
- RHBDF1 (rhomboid 5 homolog 1)
- DRD4 (dopamine receptor D4)
- SERGEF

Further genes annotated to more specific terms (16):
- PIM3 (Pim-3 proto-oncogene, serine/threonine kinase)
- GHRL (ghrelin and obestatin prepropeptide)
- F2R (coagulation factor II thrombin receptor)
- SIRT4 (sirtuin 4)
- OPRM1 (opioid receptor mu 1)
- PDE1C (phosphodiesterase 1C)
- CHGA (chromogranin A)
- IRS1 (insulin receptor substrate 1)
- KCNJ11 (potassium inwardly rectifying channel subfamily J member 11)
- RAB11FIP3 (RAB11 family interacting protein 3)
- KCNB1 (potassium voltage-gated channel subfamily B member 1)
- CD200 (CD200 molecule)
- KLF7 (KLF transcription factor 7)
- SRRM3 (serine/arginine repetitive matrix 3)
- FAM3D (FAM3 metabolism regulating signaling molecule D)
- ADRA2A (adrenoceptor alpha 2A)

GO term: negative regulation of protein secretion
Any process that stops, prevents, or reduces the frequency, rate or extent of the controlled release of a protein from a cell.
Identifier: GO:0050709
Synonyms: down regulation of protein secretion; down-regulation of protein secretion; downregulation of protein secretion
Parent terms: is a regulation of protein secretion; is a negative regulation of protein transport; is a negative regulation of secretion by cell
Regulates: negatively regulates protein secretion
Child terms with annotated genes: negative regulation of insulin secretion (11); negative regulation of Wnt protein secretion (1); negative regulation of adiponectin secretion (1); negative regulation of renin secretion into blood stream (2); negative regulation of matrix metallopeptidase secretion (1)
